# CHARGE syndrome

Organism: Rattus norvegicus
Source: Alliance of Genome Resources disease annotations
Evidence codes: IEA electronic annotation

A syndrome that is characterized by a pattern of congenital anomalies including choanal atresia and malformations of the heart, inner ear, and retina.

Associated genes (6):
- Chd2 (chromodomain helicase DNA binding protein 2): implicated via orthology, IEA based on Chd2 (Mmu)
- Chd9 (chromodomain helicase DNA binding protein 9): implicated via orthology, IEA based on chd-7 (Cel), kis (Dme)
- Chd8 (chromodomain helicase DNA binding protein 8): implicated via orthology, IEA based on chd-7 (Cel), kis (Dme)
- Tp53 (tumor protein p53): implicated via orthology, IEA based on Trp53 (Mmu)
- Chd7 (chromodomain helicase DNA binding protein 7): implicated via orthology, IEA based on CHD7 (Hsa), Chd7 (Mmu), chd-7 (Cel), kis (Dme)
- Chd6 (chromodomain helicase DNA binding protein 6): implicated via orthology, IEA based on chd-7 (Cel), kis (Dme)

Identifier: DOID:0050834
Synonyms: CHARGE association; CHARGE Association--Coloboma, Heart Anomaly, Choanal Atresia, Retardation, Genital and Ear Anomalies; CHARGE Associations; CHARGE Syndromes; CHD7-RELATED CHARGE SYNDROME; familial CHARGE syndrome
Parent terms: is a syndrome; is a Multiple Abnormalities
